Immune cells, Pancreas
Mus musculus, singleCellBase

Papers: Lineage dynamics of murine pancreatic development at single-cell resolution | Single-cell transcriptomics of 20 Mouse organs creates a Tabula Muris | Transcription phenotypes of pancreatic cancer are driven by genomic events during tumor evolution | Single-cell transcriptomes of pancreatic preinvasive lesions and cancer reveal acinar metaplastic cells heterogeneity
Tissue: Pancreas

Markers, PMID 30254276 (1):
Rac2

Markers, PMID 30283141 (1):
- Ptprc (protein tyrosine phosphatase receptor type C)

Markers, PMID 31932696 (2):
- Cd33 (CD33 molecule)
- Ptprc (protein tyrosine phosphatase receptor type C)

Markers, PMID 32908137 (6):
C3, Cxcl2, Fosl1, Il1rn, Ltb, Tnf
